Organism: Arabidopsis thaliana
Source: Plant Cistrome DAP-seq (O'Malley et al. 2016)
Assay: DAP-seq on native, methylated leaf genomic DNA
Peaks: 957
Target rule: peak summit from 1,000 bp upstream to 200 bp downstream of the gene start

Genes with a peak near their start (469):
ABCB26, ABCB3, ABI5, ACD2, ACR3, ACR8, ADT4, AGO6, AGP15, AKR4C8, AL4, ALC, ALDH3H1, ALE2, ANL2, ANN5, ARC5, ARF10, ARL1, ARLA1C, ARO4, ARP, AS1, ASG1, AT1G01490,
AT1G02330, AT1G03730, AT1G04150, AT1G07870, AT1G08940, AT1G09730, AT1G09740, AT1G09920, AT1G10652, AT1G10720, AT1G11700, AT1G11770, AT1G12380, AT1G12960, AT1G13360, AT1G13380, AT1G14040, AT1G14130, AT1G14990, AT1G16750, AT1G17145, AT1G17620, AT1G19210, AT1G19480, AT1G27100,
AT1G28070, AT1G28280, AT1G28281, AT1G29250, AT1G31790, AT1G31920, AT1G32920, AT1G32928, AT1G35510, AT1G48280, AT1G50660, AT1G53290, AT1G55340, AT1G58220, AT1G62420, AT1G62870, AT1G63220, AT1G63950, AT1G65070, AT1G65080, AT1G66900, AT1G70220, AT1G70600, AT1G71070, AT1G71865,
AT1G73160, AT1G73710, AT1G74390, AT1G74400, AT1G74929, AT1G75360, AT1G76140, AT1G76740, AT1G77480, AT1G78040, AT1G78280, AT1G78790, AT1G79300, AT1G79510, AT1G79720, AT2G01023, AT2G03240, AT2G03690, AT2G08986, AT2G20635, AT2G22241, AT2G22280, AT2G23700, AT2G25610, AT2G25870,
AT2G26520, AT2G30810, AT2G30820, AT2G30985, AT2G32970, AT2G33430, AT2G33509, AT2G33510, AT2G35637, AT2G35658, AT2G37110, AT2G38025, AT2G38680, AT2G39805, AT2G40081, AT2G40820, AT2G41990, AT2G42510, AT2G43320, AT2G44020, AT2G44030, AT2G44360, AT2G44860, AT2G44870, AT2G45161,
AT2G45590, AT2G45720, AT2G45820, AT2G45850, AT2G46060, AT2G46535, AT2G47830, AT2G47844, AT2G47850, AT3G01516, AT3G02500, AT3G03130, AT3G03140, AT3G03160, AT3G03456, AT3G04160, AT3G06280, AT3G06520, AT3G06670, AT3G07195, AT3G07760, AT3G08960, AT3G09620, AT3G12320, AT3G12860,
AT3G13226, AT3G13228, AT3G14960, AT3G18230, AT3G19340, AT3G19540, AT3G21140, AT3G26130, AT3G26440, AT3G26720, AT3G27050, AT3G28200, AT3G28850, AT3G41761, AT3G43930, AT3G47040, AT3G48980, AT3G49190, AT3G49200, AT3G49210, AT3G49540, AT3G49720, AT3G50430, AT3G51930, AT3G51950,
AT3G52605, AT3G54000, AT3G56010, AT3G56020, AT3G56120, AT3G57930, AT3G57940, AT3G58510, AT3G58760, AT3G60260, AT3G60340, AT3G60920, AT3G61260, AT3G61825, AT3G61826, AT3G61827, AT3G63450, AT4G00752, AT4G01090, AT4G01290, AT4G01810, AT4G03340, AT4G03600, AT4G03610, AT4G09630,
AT4G09965, AT4G09970, AT4G11985, AT4G12290, AT4G14096, AT4G17453, AT4G17670, AT4G18150, AT4G18950, AT4G22160, AT4G27530, AT4G29370, AT4G30350, AT4G30780, AT4G32340, AT4G32440, AT4G32530, AT4G33080, AT4G33170, AT4G33180, AT4G35380, AT4G36050, AT4G36190, AT4G37895, AT4G38700,
AT4G39550, AT5G01610, AT5G02730, AT5G02740, AT5G03510, AT5G04520, AT5G05370, AT5G06700, AT5G07842, AT5G07850, AT5G11770, AT5G11780, AT5G12420, AT5G13310, AT5G13720, AT5G13760, AT5G14990, AT5G15340, AT5G16410, AT5G16420, AT5G16520, AT5G17350, AT5G19300, AT5G19480, AT5G23280,
AT5G24130, AT5G25340, AT5G25475, AT5G25590, AT5G26848, AT5G26850, AT5G32470, AT5G38070, AT5G38220, AT5G42880, AT5G42950, AT5G43930, AT5G44080, AT5G44283, AT5G44286, AT5G44520, AT5G46170, AT5G47229, AT5G48335, AT5G48465, AT5G48470, AT5G48730, AT5G48760, AT5G50900, AT5G53570,
AT5G55040, AT5G55560, AT5G55893, AT5G56240, AT5G56369, AT5G58720, AT5G62130, AT5G63620, AT5G65205, AT5G65290, AT5G65440, AT5G67488, ATDUF1, ATERDJ3A, ATG13, AtMT4a, ATTPPA, AUL1, AXS1, BAM1, BAM7, BCAT3, BGLU17, bHLH11, BLOS1,
BT4, BUG22, BZIP17, BZIP28, BZIP49, CAC3, CCMH, CDS5, CGLD27, CIPK9, COG0212, COP1, CRF3, CRF6, CSY2, CYCD3;3, CYP97A3, DBE1, DRB4, DRM3, DTA2, EDA12, EDA6, EDA9, ELF4,
EMB3012, EMF1, ENODL2, ESC, EULS3, EXL5, FAR1, FER1, FHY1, FHY3, FLA1, FLA17, FRO3, GBF4, GEM, GH9B7, GLIP6, GLP4, GLP5, GPX8, GRF6, GRF8, GTE3, HAM1, HAM2,
HEMC, HK5, HOS1, HR1, HWS, INT1, IQD22, JAZ3, KCS7, KEA4, KIWI, LAX1, LBA1, LBD18, LGT8, LIG1, LOX6, MAP2A, MAP65-7, MAPKKK16, MC7, MCM3, MED10A, MED19A, MIPS2,
MKK4, MLO8, MOR1, MPC, MYB77, MYBC1, MYBR1, NAC062, NAC089, NADK2, NF-YA6, NF-YB13, NF-YB2, NIC2, NPX1, NTRC, NUA, NUDT21, NUDX14, OFP14, OHP2, ORA47, p24delta5, PAB6, PAHX,
PAO1, PAPS2, PAS2, PDF1.4, PFS2, PHR1, PIA1, PIRL2, PIRL3, PLDEPSILON, PLS, PP2A-3, PP2A-4, PRA1.B1, PRA1.B3, PRA7, PRA8, PUX3, PUX4, QQT1, RABH1c, RABH1d, RING1A, RIP3, ROPGEF4,
RR10, RRP41, RTFL7, SEC15B, SEP2, SFC, SHL1, SIB1, SIB2, SIR, SKdZeta, SMT1, SPDS1, SPHK1, SPHK2, SPPL4, SPT, SRS2, SSP4b, STN1, SWI1, TAPX, TBL1, TBL10, TBL11,
TCP11, TET8, TGA1, TGH, TIM, TOE3, TPS7, UGT76C1, UGT76C2, UGT85A4, UNE2, VAMP714, VIM1, VPS20.2, WRKY28, XLG2, XLG3, XRCC2, YLS8

Regulon: FAR1 binding targets
Family: FAR1
GEO sample: GSM1925290
